Organism: Homo sapiens
Source: Harmonizome dataset NURSA Protein Complexes
Set type: protein complex
Association: protein-protein complex associations by identification of protein in complex recovered using IP-MS
Measurement: protein complex by immuno-precipitation followed by mass spectrometry

Genes (274):
RUVBL1, PRDX2, IQGAP1, SNRPG, GTF3C1, NUP107, RPL21, CCAR1, PFKFB2, PRPF8, LMNA, RPLP2, TAF6, TUBB4B, RPS15A, RAVER1, KIFC1, S100A9, C1orf226, PRKDC, CEP41, P4HB, FNBP4, SEPTIN7, PFKP,
NOP2, CRMP1, NUMA1, HSPA9, PARP1, FLNA, SFPQ, RCN1, MATR3, POLR1B, MPHOSPH9, U2AF2, TPD52, RFC2, TUBA1B, ACTL6A, AIMP2, TOP1, EEF1B2P3, DLST, ILF3, SF3B2, RPS19, TUBB3, EWSR1,
PCBP1, CDC5L, S100A7, KCTD20, DDB1, MVP, RPL31, FHL3, HNRNPU, PCBP2, DOT1L, TRIM21, RPL18, EIF2S1, TAF10, ZNF148, EPB41L2, SART1, GOLGA4, HSP90AB1, TUBA3E, RPL22, IGFBP3, NAT10, PNRC2,
CPSF1, RPLP1, EIF4A2, SPATS2, HSPA1B, RPL4, DIDO1, SKP1, DNAJA1, TAOK1, DHX15, UBA1, RPS2, RPS26, HSD17B4, EEF1A2, DDX17, HNRNPA1, ALYREF, RBM15, H4C16, RPL15, RPL30, RACGAP1, PUM1,
DPYSL2, CCP110, NCOR1, ELL2, RPL28, NUCLEOLIN, HMGA1, TAOK3, PPIB, MLLT1, POLR1C, NEDD4, NOLC1, EIF4A1, PRPF6, MTREX, SEC16A, TBC1D5, EEF1D, CDC16, ELOB, RPL12, OGT, HSP90B1, CAMP,
ECE2, EXOSC6, SP1, ILF2, ENTR1, PUF60, SMC1A, PELP1, MLLT10, EPRS1, HSPA5, TUBA4A, BTBD10, CDK9, EXOSC10, MIDEAS, ZFC3H1, LDHA, CCS, HSP90AA1, BLM, TMPO, CALM3, TPR, ELOA,
AKAP9, PRKAR2A, ACTB, DCD, C4B, WDCP, RBM25, ENO1, CBX3, KPNA2, SNX9, RPS14, MDC1, RPS11, HSPA8, SCRIB, TKT, ANXA1, CCNK, HNRNPF, HCFC1, EXOSC9, TXN, RFC4, TOP2A,
CALD1, YBX1, CLASP2, SEPTIN9, RPL23A, RBM43, SMYD1, TUBB6, GTF3C2, PBRM1, TUBB, RPL35, ZFP91, DOCK9, RFC5, RPL11, HSPB1, FIP1L1, ZMYM1, AFF4, CEP97, ELOC, RPS28, RPS18, TOP2B,
KIF23, PCMT1, HNRNPD, U2AF1, BRCC3, HSPA6, SPTAN1, SNRPD1, TBL3, PHF8, EPB41, VIM, ACTC1, HNRNPK, RBP7, RPL27A, DOCK11, RPL27, SNRPE, RIF1, RPS3, SYDE1, HSPA1L, TRIM28, TARDBP,
SRRM2, WIZ, EEF1G, DSP, CCNT1, DDX6, H2BC10, RPL26L1, EIF4A3, DYNLL2, H2AC8, RPS25, RPLP0, RFC1, RFC3, NOS1AP, LRCH1, RPS13, HLTF, MAGED2, LAS1L, SHKBP1, RPS17, TCOF1, SRP14,
MKI67, PHGDH, TPD52L2, RPL24, RARS1, GTF2I, GLI1, SMARCC2, POLR1G, DLAT, ARHGEF2, ARID2, NPM1, TOP3A, KCTD3, CPSF3, EAF1, HNRNPM, MTA2, DDX5, C7orf25, SF3A1, POLR2H, EFTUD2

Gene set: BL2263 (DOCK9)
